Set: BL2182 (TSC2)
Species: Homo sapiens
Database: Harmonizome dataset NURSA Protein Complexes
Set type: protein complex
Association: protein-protein complex associations by identification of protein in complex recovered using IP-MS
Measurement: protein complex by immuno-precipitation followed by mass spectrometry

Genes (81):
- ACTB (actin beta)
- ACTC1 (actin alpha cardiac muscle 1)
- ADAM9 (ADAM metallopeptidase domain 9)
- AKAP13 (A-kinase anchoring protein 13)
- ALDOA (aldolase, fructose-bisphosphate A)
- ANXA2 (annexin A2)
- C4B (complement C4B (Chido/Rodgers blood group))
- CALML5 (calmodulin like 5)
- DCAF7 (DDB1 and CUL4 associated factor 7)
- DCD (dermcidin)
- DDB1 (damage specific DNA binding protein 1)
- DDX17 (DEAD-box helicase 17)
- DDX5 (DEAD-box helicase 5)
- DSP (desmoplakin)
- DYRK1A (dual specificity tyrosine phosphorylation regulated kinase 1A)
- EEF1A2 (eukaryotic translation elongation factor 1 alpha 2)
- EEF1G (eukaryotic translation elongation factor 1 gamma)
- ELOB (elongin B)
- EXOSC10 (exosome component 10)
- EXOSC9 (exosome component 9)
- F8 (coagulation factor VIII)
- FKBP15 (FKBP prolyl isomerase family member 15)
- GAPDH (glyceraldehyde-3-phosphate dehydrogenase)
- GTF2I (general transcription factor IIi)
- HNRNPU (heterogeneous nuclear ribonucleoprotein U)
- HRNR (hornerin)
- HSP90AA1 (heat shock protein 90 alpha family class A member 1)
- HSP90AB1 (heat shock protein 90 alpha family class B member 1)
- HSPA1A (heat shock protein family A (Hsp70) member 1A)
- HSPA1B (heat shock protein family A (Hsp70) member 1B)
- HSPA1L (heat shock protein family A (Hsp70) member 1 like)
- HSPA2 (heat shock protein family A (Hsp70) member 2)
- HSPA5 (heat shock protein family A (Hsp70) member 5)
- HSPA6 (heat shock protein family A (Hsp70) member 6)
- HSPA8 (heat shock protein family A (Hsp70) member 8)
- HSPB1 (heat shock protein family B (small) member 1)
- HSPD1 (heat shock protein family D (Hsp60) member 1)
- KCTD5 (potassium channel tetramerization domain containing 5)
- KEAP1 (kelch like ECH associated protein 1)
- KIRREL2 (kirre like nephrin family adhesion molecule 2)
- MAD1L1 (mitotic arrest deficient 1 like 1)
- MKI67 (marker of proliferation Ki-67)
- MTREX (Mtr4 exosome RNA helicase)
- NPM1 (nucleophosmin 1)
- NUMA1 (nuclear mitotic apparatus protein 1)
- PODXL (podocalyxin like)
- PRDX1 (peroxiredoxin 1)
- PREX1 (phosphatidylinositol-3,4,5-trisphosphate dependent Rac exchange factor 1)
- PRMT1 (protein arginine methyltransferase 1)
- PRMT5 (protein arginine methyltransferase 5)
- RAD50 (RAD50 double strand break repair protein)
- RARS1 (arginyl-tRNA synthetase 1)
- RFTN1 (raftlin, lipid raft linker 1)
- RPL11 (ribosomal protein L11)
- RPLP2 (ribosomal protein lateral stalk subunit P2)
- RUVBL2 (RuvB like AAA ATPase 2)
- SMCO1 (single-pass membrane protein with coiled-coil domains 1)
- SPACA7 (sperm acrosome associated 7)
- STK3 (serine/threonine kinase 3)
- STK4 (serine/threonine kinase 4)
- TARS1 (threonyl-tRNA synthetase 1)
- TBC1D7 (TBC1 domain family member 7)
- TOP2A (DNA topoisomerase II alpha)
- TRIM39 (tripartite motif containing 39)
- TRIP13 (thyroid hormone receptor interactor 13)
- TSC1 (TSC complex subunit 1)
- TSC2 (TSC complex subunit 2)
- TTN (titin)
- TUBA1C (tubulin alpha 1c)
- TUBA3E (tubulin alpha 3e)
- TUBB (tubulin beta class I)
- TUBB2A (tubulin beta 2A class IIa)
- TUBB4B (tubulin beta 4B class IVb)
- TUBB6 (tubulin beta 6 class V)
- UHRF2 (ubiquitin like with PHD and ring finger domains 2)
- VCP (valosin containing protein)
- WDR77 (WD repeat domain 77)
- WDR88 (WD repeat domain 88)
- XPO5 (exportin 5)
- YWHAE (tyrosine 3-monooxygenase/tryptophan 5-monooxygenase activation protein epsilon)
- YWHAG (tyrosine 3-monooxygenase/tryptophan 5-monooxygenase activation protein gamma)
